Organism: Homo sapiens
Source: Enrichr library Rummagene signatures
Set type: gene sets mined from supplementary tables of open-access papers
Resource: https://rummagene.com/

Labelled down (986):
AAK1, ABCF2, ABCF2-H2BK1, ABCG1, ABHD6, ABLIM3, ACAA2, ACLY, ACOT13, ACOT9, ACTN4, ADAR, ADARB1, ADAT1, ADI1, ADIPOR1, ADSL, AFAP1L1, AGAP1, AGK, AHNAK2, AK2, AK6, AKIRIN1, AKR1C1,
AKR1C2, AKR1C3, AKR1C4, ALDH18A1, ALDH1A1, ALDH3A2, ALDH6A1, ALDH9A1, ALG5, ALKBH3, AMBRA1, AMD1, AMFR, ANGEL1, ANKRD37, ANKS6, ANKZF1, ANP32B, ANXA7, AP3S1, APH1B, API5, APTX, ARHGAP17, ARHGEF10,
ARHGEF11, ARHGEF2, ARID1A, ARL4A, ARL6IP1, ARL6IP5, ARL6IP6, ARMC10, ARMCX6, ARPC1A, ASB3, ATF3, ATG12, ATIC, ATP1A1, ATP1A4, ATP1B3, ATP5MC3, ATP5PB, ATP6V1C1, ATRIP, ATXN1L, ATXN2, ATXN7, ATXN7L3B,
AVL9, AXL, B4GALT1, BAMBI, BAZ2A, BCAR3, BCL9, BCOR, BCR, BICRA, BIN3, BLCAP, BLOC1S2, BLTP2, BLZF1, BMF, BMP2, BNIP1, BPNT1, BRAP, BRD1, BRD3, BRD4, BSDC1, BTBD10,
BTG1, C1GALT1C1, C1QBP, C1S, CABLES1, CAMKMT, CAPZA1, CAPZB, CASP8, CBR1, CCDC12, CCDC32, CCDC90B, CCDC91, CCNA2, CCNB1, CCND1, CCNDBP1, CCNE1, CCNE2, CCNG1, CCT3, CCT7, CCT8, CCZ1,
CCZ1B, CD83, CDC25A, CDC26, CDC42EP4, CDCA7, CDS2, CDYL, CEBPB, CELSR1, CENPP, CEP104, CEP164, CFAP298, CHCHD1, CHD1L, CHD4, CHEK2, CHMP7, CHORDC1, CHST11, CHTOP, CITED2, CKAP4, CLASP1,
CLDN23, CLEC2D, CMSS1, CMTM3, CNIH1, CNNM4, CNOT11, CNOT8, COA8, COG8, COMMD8, COX16, CRIPT, CRTAP, CRYZ, CSRNP2, CTCF, CTDP1, CTNNA1, CWC15, CWF19L1, CXADR, CXCL1, CXCL2, CXCL3,
CXCR4, CXXC5, CYCS, CYFIP1, CYRIB, DAG1, DAPK3, DARS2, DCAF7, DDIT4, DDX10, DDX17, DDX23, DDX31, DELE1, DENND2B, DENND5B, DERL1, DEXI, DHCR24, DIAPH1, DIDO1, DNAJB6, DNAJB9, DNAJC10,
DNAJC14, DNAJC9, DNMT3A, DOK4, DPYSL2, DRG1, DSTYK, DUS4L, DUSP1, DUSP3, DUSP5, DUSP6, DUT, DYNLT3, DYRK3, E2F7, EAF1, EBNA1BP2, ECE1, ECI2, EED, EFCAB11, EFTUD2, EHMT1, EIF1AD,
EIF1AX, EIF1AY, EIF1B, EIF2AK1, EIF2B3, EIF3B, EIF4E, EIF4G1, EIF4H, ELAVL1, ELMO2, ELOA, ELOVL5, EMC1, EMC8, EPAS1, EPB41L1, EPCAM, EPDR1, EPHX4, ERG28, ESRP2, ETS2, EVA1C, EVC,
EXOSC2, EXOSC3, EXOSC9, EXT2, F11R, FAIM, FAM120A, FAM133A, FAM133B, FAM220A, FAM220BP, FAM32A, FAM43A, FANCF, FANCL, FASTKD2, FBH1, FBXO22, FBXO42, FBXO46, FBXO9, FEN1, FFAR4, FGFR1OP2, FHL1,
FKBP1A, FKBP1C, FKBP4, FOSL2, FOXA1, FOXE1, FOXF1, FOXF2, FOXL1, FOXQ1, FRAT2, FUBP3, FUCA2, FYN, FZD10, G0S2, GABARAPL1, GABARAPL3, GALM, GART, GAS1, GDAP2, GFPT2, GGCX, GLE1,
GLRX5, GLUD1, GLUD2, GLUL, GNA12, GNL3, GOLGA3, GORASP2, GPN1, GPR156, GPR75-ASB3, GRAMD1B, GRAMD4, GSDME, GSE1, GTF2A2, GTF2IRD1, GTF3C1, GTPBP2, GZF1, HADH, HADHB, HARS2, HASPIN, HAUS2,
HAUS8, HDGFL3, HECTD4, HEG1, HERC2, HK1, HKDC1, HMG20A, HMGB2, HNRNPC, HNRNPCL1, HNRNPCL2, HNRNPCL4, HNRNPF, HNRNPUL1, HOXA11, HOXB3, HOXB6, HOXB7, HOXC13, HOXC4, HPRT1, HS6ST1, HSBP1, HSD17B7,
HTATIP2, ID1, IFNGR1, IFT46, IGF2BP1, IGSF3, IL10RB, IL17RB, IL1A, ILF3, IMP3, IMPA1, ING2, ING3, INIP, INPP4A, INPP5A, INSIG1, INTS4, IPPK, IQCE, IRF2, IRF2BP2, IRF2BPL, ISCA1,
ISCA2, ITM2B, JOSD1, KANK2, KANSL2, KANSL3, KAT7, KBTBD4, KCNMB4, KCTD15, KDELR2, KDELR3, KDM1A, KDM2A, KIAA0319L, KIAA1191, KIAA1671, KIF2C, KIFAP3, KLC1, KLF10, KLF13, KLF5, KMT5A, KNOP1,
KPNA6, KRCC1, KRR1, KRT15, KRTAP19-3, KRTAP3-3, LAPTM4B, LARP1, LARP6, LARS2, LCMT2, LDHA, LDHB, LETMD1, LIMD1, LITAF, LIX1L, LMNTD1, LMO4, LMTK2, LPAR5, LPCAT1, LRIF1, LRRC28, LRRC59,
LRRC8A, LSM14B, LYPLA1, LZIC, M1AP, M6PR, MACROH2A1, MADD, MAGEL2, MAML1, MAMLD1, MAOB, MAP2K1, MAP4, MAPK14, MAPKAP1, MARCKS, MAVS, MBD1, MCCC2, MCFD2, MCM4, MCTS1, MCU, MCUB,
MDH1, MEAF6, MEAK7, MED12, MED8, MELK, MEMO1, METTL13, METTL25, METTL5, METTL9, MFN2, MFSD2A, MGAT2, MICAL3, MIDEAS, MIDN, MIEF1, MITD1, MLEC, MLKL, MNAT1, MORC2, MORF4L2, MOSPD1,
MPC1, MPLKIP, MPP1, MPPE1, MPRIP, MR1, MREG, MRFAP1, MRFAP1L1, MRPL19, MRPL3, MRPL30, MRPL32, MRPL9, MRPS27, MRPS5, MSANTD3, MSL1, MSL3, MSMO1, MT-ATP6, MT-CO1, MT-CO2, MT-CO3, MT-CYB,
MT-ND1, MT-ND2, MT-ND4, MT-ND4L, MT-ND5, MT-ND6, MTCL1, MTHFD1L, MTMR1, MTPN, MXI1, MYCBP2, MYH9, MYO18A, NAP1L4, NAT10, NAV2, NCAPD2, NCK1, NCOA5, NDC80, NDUFAF2, NDUFAF5, NDUFAF6, NECAP2,
NEK6, NELFCD, NF1, NFKB1, NFKBIA, NGDN, NIF3L1, NIFK, NMI, NOL4L, NOMO1, NOMO2, NOMO3, NOTCH2, NPAS2, NPM1, NPTX1, NQO1, NR4A2, NREP, NSD1, NSUN4, NTN4, NUAK1, NUAK2,
NUDC, NUMBL, NUP188, NUP43, NUP54, OARD1, ODC1, ODF2, OLFM1, OLFML2A, OSER1, OTUD6B, OTUD7A, OTX1, PACRGL, PACSIN2, PAFAH1B2, PAIP1, PAIP2, PAK1IP1, PALLD, PAPSS2, PARP1, PARVA, PBK,
PBX2, PCBP2, PCDHB11, PCDHB12, PCLAF, PDCD2, PDCD7, PDE1A, PDE4A, PDE6D, PDGFA, PDIA3, PDIA5, PDK3, PDPR, PEDS1, PEDS1-UBE2V1, PEX14, PGK1, PHACTR4, PHAF1, PHC1, PHF12, PHF13, PHF2,
PHF8, PHTF1, PHYH, PIGV, PIK3CD, PIM1, PIP4K2B, PITPNB, PITX1, PJA1, PLAA, PLEKHA2, PMAIP1, PMEPA1, PNO1, PNP, PNPLA8, PNRC1, POFUT4, POGK, POLE3, POLR1A, POLR1C, POLR1D, POLR2D,
POLR3A, POLR3E, POP4, PPARG, PPCS, PPIC, PPIP5K1, PPL, PPME1, PPP1R10, PPP1R26, PPP2R5A, PPP3R1, PPP4R1, PRDX6, PREX1, PRIM2, PRKCD, PRMT2, PRPF31, PRPF4, PRPS1, PRPSAP2, PRUNE1, PRXL2A,
PSAT1, PSMA3, PSMA4, PSMA5, PSMA6, PSMB1, PSMD10, PSMD12, PSMD13, PSMF1, PTAR1, PTGR2, PTGS1, PTP4A1, PTPMT1, PTPN1, PTTG1IP, PUM1, RAB2B, RAB40A, RAB40AL, RAB40B, RAB5B, RAD1, RAD51AP1,
RAP1A, RASGEF1A, RASSF5, RBBP4, RBM20, RBM22, RBM33, RBM34, RBM48, RBMX, RBMX2, RBPMS2, RC3H1, RCAN1, RCAN3, RCC2, RCN1, RCOR3, RERE, RFC2, RFC4, RFWD3, RFX5, RGP1, RILPL1,
RIPK2, RIPK4, RMI2, RNASEH1, RNF114, RNF130, RNF149, RNF185, RNF26, RNF34, RNF41, RNF44, RO60, ROR2, RPIA, RPRD2, RRAGA, RRAS2, RRBP1, RREB1, RRP15, RRP36, RSAD1, RTCB, RTL6,
RTN3, RTN4IP1, RUBCN, RUFY1, RUMY1, RUMY2, RUMY3, RUMY4, SAC3D1, SAFB, SAP130, SARNP, SCAF4, SCN1B, SCO1, SDHAF2, SDHD, SEC13, SEC16A, SEC61A1, SEL1L3, SEPHS2, SERP1, SETD1B, SETD5,
SETDB1, SF3B2, SF3B3, SFT2D3, SFXN4, SH3BP4, SH3BP5, SH3GLB1, SH3PXD2A, SIAE, SIAH1, SIAH2, SIK1, SIK2, SIRAL1, SKIC8, SLC17A5, SLC25A13, SLC35E1, SLC35E2A, SLC35E2B, SLC35F3, SLC36A1, SLC38A2, SLC46A1,
SLC6A6, SLC7A1, SLF1, SLITRK1, SMAD4, SMAD6, SMAD7, SMG8, SMNDC1, SMS, SNAPIN, SND1, SNRNP27, SNRNP35, SNRNP40, SNX12, SNX27, SNX3, SPCS2, SPRED2, SPRING1, SPRY2, SPRY4, SPTAN1, SPTSSA,
SRPRB, SRRM1, SRRM2, SRSF4, SRSF5, SS18L2, SSBP2, SSBP3, SSR1, SSR3, STAC, STARD7, STAT3, STIMATE, STK24, STK38, STK40, STMN1, STOM, STRADB, STRIP1, STX3, STXBP1, SUCLG1, SUMO3,
SUN1, SYT12, TACSTD2, TANK, TBC1D1, TBC1D7, TBC1D9B, TBL1X, TBL1Y, TBPL1, TBX3, TCEAL8, TCEAL9, TCF3, TCOF1, TCTN2, TENT4A, TFB1M, TFDP1, TFDP3, TGIF1, THOC7, TIAL1, TIMM17A, TIMM9,
TIPIN, TIRAP, TLCD3A, TLE3, TM2D2, TM7SF3, TM9SF2, TMA16, TMBIM6, TMEM121, TMEM164, TMEM185B, TMEM186, TMEM203, TMEM230, TMEM43, TMEM45A, TNFAIP3, TNFRSF10A, TNFRSF10B, TNFRSF10C, TNFRSF10D, TNFRSF21, TNIP1, TNS2,
TOB1, TOB2, TOM1L2, TP53RK, TPD52L1, TPM3, TPPP, TPX2, TRAFD1, TRERF1, TRIAP1, TRIO, TRMT10C, TSFM, TSPAN14, TSPYL1, TSPYL6, TTC23, TTC4, TTI1, TTK, TUBA1B, TXNDC12, TXNDC5, TYMS,
U2AF1, UBALD2, UBAP1, UBAP2L, UBC, UBE2D3, UBE2Q1, UBE2R2, UBE2Z, UBE3C, UBFD1, UBQLN2, UBQLN4, UBR7, UFD1, UMPS, UNC13A, UQCC4, URB2, USP12, USP22, USP27X, USP39, UTP11, UTP14A,
UTP14C, UTP18, VAMP3, VAMP4, VAPA, VASN, VDAC1, VEGFC, VGLL1, VIM, VMP1, VPS26B, VPS33A, VPS53, WARS1, WDR12, WDR45B, WDR59, WDR91, WIPF2, WIPI2, WLS, WSB2, WWP2, XBP1,
XPNPEP1, XPNPEP3, XPO1, XPO5, XPO6, XYLT2, YIPF1, YRDC, YTHDF2, YWHAH, YWHAQ, ZBED4, ZBTB7C, ZCCHC17, ZDHHC3, ZDHHC7, ZFHX3, ZFP36L1, ZFP64, ZIC2, ZMIZ1, ZMYM3, ZNF142, ZNF362, ZNF384,
ZNF418, ZNF583, ZNF622, ZNF623, ZNF629, ZNF641, ZNF646, ZNF7, ZNF8, ZNFX1, ZSWIM3

Gene list: PMC5521104-12957 2017 1194 MOESM5 ESM.xls-down mRNA-GeneSymbol
Study: PMC5521104
